# MP:0002948 abnormal neuron specification

Organism: Mus musculus
Source: Enrichr library MGI Mammalian Phenotype 2017
Set type: genes associated with a phenotype

Genes (9):
Cadps2 Disp1 Gli2 Gpsm2 Isl2 Napa Nkx6-1 Olig3 Tulp3
